GO term: D-serine transmembrane transport
Species: Homo sapiens
Database: Gene Ontology annotations
Description: The process in which of D-serine, the D-enantiomer of 2-amino-3-hydroxypropanoic acid is transported across a lipid bilayer, from one side of a membrane to the other, by means of some agent such as a transporter or pore.
Identifier: GO:0042942
Parent terms: is a amino acid transmembrane transport; is a serine transport; is a D-amino acid transport; is a carboxylic acid transmembrane transport
Aspect: biological process
Evidence codes: IBA biological aspect of ancestor

Genes annotated directly (1):
- SLC7A10 (solute carrier family 7 member 10): involved in, IBA
